GO term: negative regulation of NK T cell proliferation
Species: Homo sapiens
Database: Gene Ontology annotations
Description: Any process that stops, prevents, or reduces the frequency, rate or extent of natural killer T cell proliferation.
Identifier: GO:0051141
Synonyms: down regulation of NK T cell proliferation; down-regulation of NK T cell proliferation; downregulation of NK T cell proliferation; negative regulation of natural killer T cell proliferation; negative regulation of natural T cell proliferation; negative regulation of NK T lymphocyte proliferation
Parent terms: is a negative regulation of alpha-beta T cell proliferation; is a negative regulation of NK T cell activation; is a regulation of NK T cell proliferation
Regulates: negatively regulates NK T cell proliferation
Aspect: biological process
Evidence codes: IEA electronic annotation; ISS sequence or structural similarity

Genes annotated directly (1):
- ZBTB7B (zinc finger and BTB domain containing 7B): involved in, ISS; IEA
